8-oxo-dGDP phosphatase activity
Candida albicans SC5314, Gene Ontology annotations

Catalysis of the reaction 8-oxo-dGDP + H2O = 8-oxo-dGMP + phosphate.

Identifier: GO:0044715
Parent terms: is a nucleoside diphosphate phosphatase activity
Aspect: molecular function
Evidence codes: IBA biological aspect of ancestor

Genes annotated directly (1):
- CAALFM_C206080CA (uncharacterized protein): enables, IBA
